thymidylate synthase activity
Saccharomyces cerevisiae S288C, Gene Ontology annotations

Catalysis of the reaction: 5,10-methylenetetrahydrofolate + dUMP = 7,8-dihydrofolate + thymidylate.

Identifier: GO:0004799
Parent terms: is a 5,10-methylenetetrahydrofolate-dependent methyltransferase activity
Aspect: molecular function
Evidence codes: IBA biological aspect of ancestor; IDA direct assay; IEA electronic annotation; IMP mutant phenotype; RCA reviewed computational analysis

Genes annotated directly (1):
- CDC21 (thymidylate synthase): enables, IMP PMID:334734; IDA PMID:6287238; IEA; IBA; 4 more
